# PPP2R1A

Organism: Homo sapiens
Source: Harmonizome dataset NURSA Protein-Protein Interactions
Set type: interacting protein
Association: protein-protein associations by co-occurrence of proteins in complexes recovered using IP-MS
Measurement: protein complex by immuno-precipitation followed by mass spectrometry

protein phosphatase 2, regulatory subunit A, alpha. This gene encodes a constant regulatory subunit of protein phosphatase 2. Protein phosphatase 2 is one of the four major Ser/Thr phosphatases, and it is implicated in the negative control of cell growth and division. It consists of a common heteromeric core enzyme, which is composed of a catalytic subunit and a constant regulatory subunit, that associates with a variety of regulatory subunits. The constant regulatory subunit A serves as a scaffolding molecule to coordinate the assembly of the catalytic subunit and a variable regulatory B subunit. This gene encodes an alpha isoform of the constant regulatory subunit A. Alternatively spliced transcript variants have been described. [provided by RefSeq, Apr 2010] (NCBI Entrez Gene Database, 5518)

Genes (7):
- PPP2CB (protein phosphatase 2 catalytic subunit beta)
- PPP2CA (protein phosphatase 2 catalytic subunit alpha)
- STRN (striatin)
- PPP2R1B (protein phosphatase 2 scaffold subunit Abeta)
- PPFIA2 (PPFI scaffold protein A2)
- PPFIA1 (PPFI scaffold protein A1)
- CTTNBP2NL (CTTNBP2 N-terminal like)

Link: http://www.ncbi.nlm.nih.gov/gene/5518
